Organism: Homo sapiens
Source: Harmonizome dataset GeneRIF Biological Term Annotations
Set type: biological term
Association: gene-biological term associations from literature-supported statements describing functions of genes
Measurement: association by literature curation

Genes (60):
- PLK1 (polo like kinase 1)
- PLK4 (polo like kinase 4)
- ATM (ATM serine/threonine kinase)
- KPNA2 (karyopherin subunit alpha 2)
- AURKA (aurora kinase A)
- NBN (nibrin)
- IL6 (interleukin 6)
- CDK11B (cyclin dependent kinase 11B)
- PPP2R5A (protein phosphatase 2 regulatory subunit B'alpha)
- TP53BP1 (tumor protein p53 binding protein 1)
- LATS2 (large tumor suppressor kinase 2)
- TP53 (tumor protein p53)
- MYC (MYC proto-oncogene, bHLH transcription factor)
- CDC25A (cell division cycle 25A)
- NFYB (nuclear transcription factor Y subunit beta)
- MAPT (microtubule associated protein tau)
- STRAP (serine/threonine kinase receptor associated protein)
- TLK1 (tousled like kinase 1)
- RAD51C (RAD51 paralog C)
- MRE11 (MRE11 double strand break repair nuclease)
- NCOR2 (nuclear receptor corepressor 2)
- CHEK2P2 (CHEK2 pseudogene 2)
- PIN1 (peptidylprolyl cis/trans isomerase, NIMA-interacting 1)
- MAPK14 (mitogen-activated protein kinase 14)
- NEK7 (NIMA related kinase 7)
- RAD51 (RAD51 recombinase)
- FOXM1 (forkhead box M1)
- PLAUR (plasminogen activator, urokinase receptor)
- USP28 (ubiquitin specific peptidase 28)
- TERF2 (telomeric repeat binding factor 2)
- RAD50 (RAD50 double strand break repair protein)
- NFYA (nuclear transcription factor Y subunit alpha)
- UBR5 (ubiquitin protein ligase E3 component n-recognin 5)
- TTK (TTK protein kinase)
- PPM1D (protein phosphatase, Mg2+/Mn2+ dependent 1D)
- TIMELESS (timeless circadian regulator)
- CDC25C (cell division cycle 25C)
- CHEK2 (checkpoint kinase 2)
- MDC1 (mediator of DNA damage checkpoint 1)
- PSME3 (proteasome activator subunit 3)
- H2AX (H2A.X variant histone)
- PML (PML nuclear body scaffold)
- PRKDC (protein kinase, DNA-activated, catalytic subunit)
- CCAR2 (cell cycle and apoptosis regulator 2)
- XRCC1 (X-ray repair cross complementing 1)
- KAT2B (lysine acetyltransferase 2B)
- VHL (von Hippel-Lindau tumor suppressor)
- LY6D (lymphocyte antigen 6 family member D)
- PLK3 (polo like kinase 3)
- RCHY1 (ring finger and CHY zinc finger domain containing 1)
- ELAVL1 (ELAV like RNA binding protein 1)
- SIRT1 (sirtuin 1)
- CHEK1 (checkpoint kinase 1)
- E2F1 (E2F transcription factor 1)
- MDM2 (MDM2 proto-oncogene)
- BRCA2 (BRCA2 DNA repair associated)
- BRCA1 (BRCA1 DNA repair associated)
- MAPK3 (mitogen-activated protein kinase 3)
- MIR181A1 (microRNA 181a-1)
- ATR (ATR checkpoint kinase)

Gene list: chk2
